Organism: Xenopus laevis
Source: Alliance of Genome Resources disease annotations
Evidence codes: IEA electronic annotation

Associated genes (2):
- fgfr1.L (fibroblast growth factor receptor 1 L homeolog): implicated via orthology, IEA based on FGFR1 (Hsa)
- fgfr1.S (fibroblast growth factor receptor 1 S homeolog): implicated via orthology, IEA based on FGFR1 (Hsa)

Disease: osteoglophonic dysplasia
An osteochondrodysplasia characterized by rhizomelic dwarfism, craniosynostosis, prominent supraorbital ridge, depressed nasal bridge, nonossifying bone lesions, and multiple unerupted teeth that has material basis in heterozygous missense mutation in the FGFR1 gene on chromosome 8p11.23.
Identifier: DOID:0111532
Synonyms: Fairbank-Keats syndrome; OGD; osteoglophonic dwarfism
Parent terms: is a autosomal dominant disease; is a osteochondrodysplasia
